negative regulation of dendritic cell cytokine production
Rattus norvegicus, Gene Ontology annotations

Any process that stops, prevents, or reduces the frequency, rate, or extent of dendritic cell cytokine production.

Identifier: GO:0002731
Synonyms: down regulation of dendritic cell cytokine production; down-regulation of dendritic cell cytokine production; downregulation of dendritic cell cytokine production
Parent terms: is a negative regulation of leukocyte mediated immunity; is a negative regulation of cytokine production involved in immune response; is a regulation of dendritic cell cytokine production
Regulates: negatively regulates dendritic cell cytokine production
Child terms with annotated genes: negative regulation of plasmacytoid dendritic cell cytokine production (1)
Aspect: biological process
Evidence codes: ISO sequence orthology; ISS sequence or structural similarity

Genes annotated directly (1):
- Jak3 (Janus kinase 3): involved in, ISS; ISO

Further genes annotated to more specific terms (1):
- Bst2 (bone marrow stromal cell antigen 2)
